GO term: negative regulation of NLRP3 inflammasome complex assembly
Species: Xenopus tropicalis
Database: Gene Ontology annotations
Description: Any process that stops, prevents or reduces the frequency, rate or extent of NLRP3 inflammasome complex assembly.
Identifier: GO:1900226
Synonyms: down regulation of NALP3 inflammasome complex assembly; down regulation of NLRP3 inflammasome complex assembly; down-regulation of NALP3 inflammasome complex assembly; down-regulation of NLRP3 inflammasome complex assembly; downregulation of NALP3 inflammasome complex assembly; downregulation of NLRP3 inflammasome complex assembly
Parent terms: is a negative regulation of protein-containing complex assembly; is a regulation of NLRP3 inflammasome complex assembly; part of negative regulation of inflammasome-mediated signaling pathway
Regulates: negatively regulates NLRP3 inflammasome complex assembly
Aspect: biological process
Evidence codes: IEA electronic annotation; ISS sequence or structural similarity

Genes annotated directly (2):
- abhd8 (abhydrolase domain containing 8): acts upstream of or within, IEA
- cptp (ceramide-1-phosphate transfer protein): acts upstream of or within, ISS
